# somite 17

Organism: Danio rerio
Source: Alliance of Genome Resources curated wild-type expression
Aspect: zebrafish anatomy

Undifferentiated mesodermal component of early trunk segment 17 or metamere, derived from paraxial mesoderm; forms the myotome, sclerotome and perhaps dermatome.

Genes expressed here (2):
- myhz1.1 (myosin, heavy polypeptide 1.1, skeletal muscle): (Larval:Protruding-mouth, RNA in situ) PMID:24523292; (Hatching:Pec-fin, RNA in situ) PMID:24523292
- myhz1.3 (myosin, heavy polypeptide 1.3, skeletal muscle): (Larval:Protruding-mouth, RNA in situ) PMID:24523292; (Hatching:Pec-fin, RNA in situ) PMID:24523292

Identifier: ZFA:0000727
Parent terms: is a somite
